Organism: Homo sapiens
Source: MSigDB 2026.2.Hs, GO biological process

Members (302):
A2M, ACOD1, ADIPOQ, ADORA1, AHR, ALOX5, AOAH, APCS, APOA1, APOE, ARG1, ARG2, ARNT, ARRB2, ATG12, ATG5, BANF1, C1QBP, C1QTNF3, CACTIN, CCN3, CD200, CD200R1, CD200R1L, CD24,
CD69, CDH5, CEACAM1, CEP63, CLEC12A, CLEC12B, CNOT7, CR1, CRK, CST7, CX3CL1, CXCL17, CYLD, DCST1, DDX39A, DHX58, DNAJA3, DRD1, DRD2, DSG2, DTX4, EIF4E2, ELANE, ELF4, ENPP3,
EXTL3, FAM3A, FAM76B, FCGR2B, FEM1A, FFAR4, FGR, FNDC4, FOXP3, FPR2, FURIN, FXR1, FYN, GATA3, GBA1, GHRL, GHSR, GIGYF2, GIT1, GNAS, GPER1, GPR31, GPS2, GRB2, GRN,
GSTP1, HAVCR2, HCK, HLA-A, HLA-B, HLA-DRB1, HLA-E, HLA-F, HLA-G, HMOX1, IFI16, IFT54, IGF1, IL10, IL10RA, IL10RB, IL13, IL13RA2, IL17A, IL18R1, IL1A, IL1B, IL1R1, IL1R2, IL1RAP,
IL1RN, IL22, IL22RA1, IL22RA2, IL33, IL36R, IL36RN, IL37, IL4, ILRUN, INPP5D, INS, IRAK3, IRGM, ISG15, ISL1, ITCH, KIR2DL4, KLF4, KLRC1, KLRD1, LDLR, LGALS9, LILRB1, LPCAT3,
LRFN5, LYAR, LYN, MACIR, MAPK14, MAPK7, MAPKBP1, MDK, MEFV, METRNL, METTL3, MFHAS1, MICA, MICB, MIR105-1, MIR138-1, MIR141, MIR142, MIR145, MIR146A, MIR149, MIR15A, MIR15B, MIR16-1, MIR181A2,
MIR181B1, MIR181C, MIR187, MIR195, MIR199A1, MIR19A, MIR19B1, MIR204, MIR205, MIR20A, MIR21, MIR221, MIR222, MIR223, MIR26A1, MIR26B, MIR302E, MIR30C2, MIR31, MIR3909, MIR4286, MIR4691, MIR488, MIR590, MIR766,
MIR920, MIR92A1, MIRLET7G, MKRN2, MMP12, MMP26, MUL1, MVK, NECTIN2, NECTIN4, NFATC1, NFKB1, NLRC3, NLRC5, NLRP12, NLRP3, NLRP4, NLRP6, NMI, NPY, NPY5R, NR1D1, NR1D2, NR1H2, NR1H3,
NR1H4, NR4A3, NR5A2, NT5C2, OAS1, OAS3, OTOP1, OTULIN, PARP1, PARP14, PCBP2, PDCD1, PIM1, PLCG1, PLK2, PPARA, PPARG, PPM1B, PPP1R13L, PRKAR1A, PRKAR1B, PRKAR2A, PRKAR2B, PRKCD, PRMT2,
PRMT2IP, PROC, PSMA1, PSMB4, PTGER4, PTGIS, PTPN2, PTPN6, PTPRC, PVR, PYDC2, RB1, REG3A, RHBDF2, RNF26, RORA, RPS19, SAA1, SAMHD1, SBNO1, SELENOS, SERPINB4, SERPINB9, SERPING1, SFN,
SHARPIN, SIGIRR, SIGLEC10, SIRPA, SLAMF8, SLC39A8, SMAD3, SMIM30, SMPDL3B, SOCS5, SOD1, SPINK5, SRC, STAT2, STAT3, SUSD4, SYK, SYT11, TAFA3, TARBP2, TEK, TGFB1, TIGIT, TIPE2, TMEM219,
TMSB4X, TNFAIP3, TNFAIP6, TNFRSF1A, TNFRSF1B, TNFRSF6B, TNFSF14, TRAFD1, TREM2, TREX1, TRIM21, TRIM45, TRIM65, TTLL12, TYRO3, UACA, UBAC2, USP15, USP18, USP38, VPS35, VSIG4, YES1, YTHDF2, YTHDF3,
YWHAZ, ZDHHC18

Set: GOBP_NEGATIVE_REGULATION_OF_DEFENSE_RESPONSE
negative regulation of defense response
Exact source: GO:0031348
